Lambdoidal craniosynostosis
Homo sapiens, Human Phenotype Ontology gene annotations

A kind of craniosynostosis affecting the lambdoidal suture.

Identifier: HP:0004443
Synonyms: Lambdoid suture craniosynostosis; Lambdoid suture synostosis
Parent terms: is a Craniosynostosis
Child terms with annotated genes: Unilambdoid synostosis (4)

Genes with this phenotype in their diseases (17):
- AHDC1 (AT-hook DNA binding motif containing 1): AHDC1-related intellectual disability - obstructive sleep apnea - mild dysmorphism syndrome (OMIM:615829, 1/1)
- BMP4 (bone morphogenetic protein 4): microphthalmia with brain and digit anomalies (OMIM:607932)
- ERF (ETS2 repressor factor): craniosynostosis 4 (OMIM:600775, 5/8)
- FGFR2 (fibroblast growth factor receptor 2): Antley-Bixler syndrome without genital anomalies or disordered steroidogenesis (OMIM:207410); Saethre-Chotzen syndrome (OMIM:101400); Crouzon syndrome (OMIM:123500); 1 more
- HNRNPK (heterogeneous nuclear ribonucleoprotein K): Neurodevelopmental disorder-craniofacial dysmorphism-cardiac defect-skeletal anomalies syndrome due to a point mutation (ORPHA:453504, occasional); Neurodevelopmental disorder-craniofacial dysmorphism-cardiac defect-skeletal anomalies syndrome due to 9q21.3 microdeletion (ORPHA:352665, occasional)
- IL11RA (interleukin 11 receptor subunit alpha): craniosynostosis and dental anomalies (OMIM:614188, 4/6)
- MASP1 (MBL associated serine protease 1): 3MC syndrome 1 (OMIM:257920)
- PIGT (phosphatidylinositol glycan anchor biosynthesis class T): multiple congenital anomalies-hypotonia-seizures syndrome 3 (OMIM:615398, 1/2)
- POR (cytochrome p450 oxidoreductase): Antley-Bixler syndrome without genital anomalies or disordered steroidogenesis (OMIM:207410)
- RAB23 (RAB23, member RAS oncogene family): RAB23-related Carpenter syndrome (OMIM:201000)
- RECQL4 (RecQ like helicase 4): Baller-Gerold syndrome (OMIM:218600, 1/6)
- RNU12 (RNA, U12 small nuclear): craniosynostosis-anal anomalies-porokeratosis syndrome (OMIM:603116, 2/5)
- SEC24D (SEC24 homolog D, COPII component): Cole-Carpenter syndrome 2 (OMIM:616294)
- SLC4A10 (solute carrier family 4 member 10): neurodevelopmental disorder with hypotonia and characteristic brain abnormalities (OMIM:620746, 1/5)
- TCOF1 (treacle ribosome biogenesis factor 1): Treacher Collins syndrome 1 (OMIM:154500, 1/4)
- TWIST1 (twist family bHLH transcription factor 1): Saethre-Chotzen syndrome (OMIM:101400)
- ZIC1 (Zic family zinc finger 1): structural brain anomalies with impaired intellectual development and craniosynostosis (OMIM:618736, 1/9)

Further genes annotated to more specific terms (3):
- RAC3 (Rac family small GTPase 3)
- DHRS3 (dehydrogenase/reductase 3)
- KRAS (KRas proto-oncogene, GTPase)
